Organism: Homo sapiens
Source: GenCC gene-disease validity submissions

Genes (1):
- WDR19 (WD repeat domain 19): strong (autosomal recessive, Labcorp Genetics (formerly Invitae)) PMID:22019273 PMID:23559409

Disease: nephronophthisis 13
Identifier: MONDO:0013718
